# oxaloacetate(2-) transmembrane transport

Organism: Gallus gallus
Source: Gene Ontology annotations
Aspect: biological process
Evidence codes: IEA electronic annotation

The directed movement of oxaloacetate(2-) across a membrane.

Genes annotated directly (1):
- SLC25A10 (solute carrier family 25 member 10): involved in, IEA

Identifier: GO:1902356
Parent terms: is a oxaloacetate transport; is a carboxylic acid transmembrane transport
